# PRDM5

Organism: Homo sapiens
Source: Enrichr library BioPlex 2017
Set type: proteins that physically interact with the named protein or belong to its complex
Resource: http://bioplex.hms.harvard.edu/

Genes (36):
- ABT1 (activator of basal transcription 1)
- BAG1 (BAG cochaperone 1)
- BRIX1 (biogenesis of ribosomes BRX1)
- CASC3 (CASC3 exon junction complex subunit)
- CCDC77 (coiled-coil domain containing 77)
- EEIG2 (EEIG family member 2)
- FBXO11 (F-box protein 11)
- FTSJ3 (FtsJ RNA 2'-O-methyltransferase 3)
- GAR1 (GAR1 ribonucleoprotein)
- GLYR1 (glyoxylate reductase 1 homolog)
- H2AC21 (H2A clustered histone 21)
- KIF1C (kinesin family member 1C)
- NGRN (neugrin, neurite outgrowth associated)
- NSD2 (nuclear receptor binding SET domain protein 2)
- PGK2 (phosphoglycerate kinase 2)
- PRDM10 (PR/SET domain 10)
- PUM3 (pumilio RNA binding family member 3)
- RBM28 (RNA binding motif protein 28)
- RBM34 (RNA binding motif protein 34)
- RPF2 (ribosome production factor 2 homolog)
- RPL10A (ribosomal protein L10a)
- RPL18A (ribosomal protein L18a)
- RPL26L1 (ribosomal protein L26 like 1)
- RPL36 (ribosomal protein L36)
- RPL4 (ribosomal protein L4)
- RPL8 (ribosomal protein L8)
- SAP130 (Sin3A associated protein 130)
- SURF6 (surfeit 6)
- THAP11 (THAP domain containing 11)
- TNRC18 (trinucleotide repeat containing 18)
- UPF1 (UPF1 RNA helicase and ATPase)
- YBX2 (Y-box binding protein 2)
- ZBTB4 (zinc finger and BTB domain containing 4)
- ZFP62 (ZFP62 zinc finger protein)
- ZFP91 (ZFP91 zinc finger protein, atypical E3 ubiquitin ligase)
- ZNF687 (zinc finger protein 687)
